# PKP1

Organism: Homo sapiens
Source: Harmonizome dataset NURSA Protein-Protein Interactions
Set type: interacting protein
Association: protein-protein associations by co-occurrence of proteins in complexes recovered using IP-MS
Measurement: protein complex by immuno-precipitation followed by mass spectrometry

plakophilin 1. This gene encodes a member of the arm-repeat (armadillo) and plakophilin gene families. Plakophilin proteins contain numerous armadillo repeats, localize to cell desmosomes and nuclei, and participate in linking cadherins to intermediate filaments in the cytoskeleton. This protein may be involved in molecular recruitment and stabilization during desmosome formation. Mutations in this gene have been associated with the ectodermal dysplasia/skin fragility syndrome. Two transcript variants encoding different isoforms have been found for this gene. [provided by RefSeq, Jul 2010] (NCBI Entrez Gene Database, 5317)

Genes (6):
ARHGAP1 CDSN CALML5 CALML3 LGALS7B ATG2B

Link: http://www.ncbi.nlm.nih.gov/gene/5317
